Organism: Gallus gallus
Source: Gene Ontology annotations
Aspect: biological process
Evidence codes: IEA electronic annotation

Genes annotated directly (2):
- GP5 (glycoprotein V platelet): involved in, IEA
- GP9 (glycoprotein IX platelet): involved in, IEA

GO term: blood coagulation, intrinsic pathway
A protein activation cascade that initiates blood coagulation, triggered when Factor XII, prekallikrein (PK) and high-molecular-weight kininogen  (HK) assemble on a suitable surface or polymer. This results in the reciprocal activation of factor XII to Factor XIIa by kallikrein, and PK to kallikrein by Factor XIIa. The resulting generation of Factor XIIa activates Factor XI to Factor XIa, which then converts Factor IX to Factor IXa. Factor IXa converts Factor X to Xa. Factor Xa then initiates the common pathway.
Identifier: GO:0007597
Synonyms: initiation of blood coagulation cascade, contact activation system; initiation of blood coagulation cascade, contact pathway
Parent terms: is a protein activation cascade; part of blood coagulation, fibrin clot formation
